Organism: Mus musculus
Source: miEAA, miRTarBase mature

microRNAs (4):
mmu-miR-466q, mmu-miR-466f-3p, mmu-miR-669c-3p, mmu-miR-467f

microRNA set: Kcnj12
